# Bone Density

Organism: Homo sapiens
Source: DisGeNET, all sources
Class: Clinical Attribute

Score 0.1 to 0.3 (138):
ADCY9 JAG1 AQP1 RERE ATP5MC2 RUNX2 RUNX1 CPT1A CTPS1 CYP19A1 DDB2 DYNC1I1 EYA4 ESR1 FBN2 GALNT3 GCKR HIC1 HOXC4 HOXC6 IBSP IDUA LRP4 LRP5 SMAD9
MAPT MARK3 MEF2C MPP3 TNFRSF11B PLCL1 PSMD13 SFRP4 SLC8A1 SMARCD3 SPTBN1 SRP19 TGFBR3 UBTF REEP5 SEM1 AXIN1 SUPT3H DGKZ DGKD TNFRSF11A FUBP3 RPS6KA5 DDX23 CKAP5
ARHGAP25 HDAC5 FAM3C COLEC10 CELF1 C11orf58 SMG6 ANKS1A MED13L TSPAN12 CLDN14 ZKSCAN5 DNM3 RAB11FIP5 POLDIP2 WIPI2 RSPH14 SLC27A6 MYO15A NME8 WNT16 FGFRL1 WNT4 EPDR1 GPATCH1
PPP6R3 TNFRSF19 SLC30A10 SOX6 AMBRA1 CTNNBL1 FMN2 TSHZ3 SMOC1 IQCH TMEM135 SPATS2 HROB GID4 CSTPP1 ZMAT4 AAGAB TTC21B WLS CPED1 CCDC170 WNT5B TCF7L1 DRC3 LRMDA
SGIP1 TUBA1C RSPO3 PKDCC ATPAF2 ADAMTSL1 SP7 LSM12 ASB8 MPP7 LDLRAD3 TOM1L2 CEP120 ADAMTS18 CEP112 JAZF1 LINC00326 DCDC1 LEKR1 MIR100HG BDNF-AS SAMD12-AS1 LINC00886 GNG12-AS1 FZD4-DT
IQCH-AS1 PCAT1 LINC02669 LINC02345 LINC01488 LNCAROD TSBP1-AS1 MEF2C-AS1 LINC02210-CRHR1 LINC02341 LINC02594 LINC02682 LINC01956

UMLS: C0005938
